Organism: Mus musculus
Source: RegNetwork

Targets (5):
- Alx4 (aristaless-like homeobox 4)
- Hand1 (heart and neural crest derivatives expressed 1)
- Hoxd13 (homeobox D13)
- Pitx3 (paired-like homeodomain transcription factor 3)
- Pou5f1 (POU domain, class 5, transcription factor 1)

Regulator: Sox15 (SRY (sex determining region Y)-box 15)
